Organism: Homo sapiens
Source: MSigDB 2026.2.Hs, GO biological process

Members (238):
ACTN4, ACTR10, ACTR1A, ACTR1B, AKTIP, AP3B1, AP3B2, AP3D1, AP3M1, AP3M2, AP3S1, AP3S2, APBA1, APP, ARHGAP21, ARL8A, ARL8B, ARMC10, ARMCX1, ARMCX2, ARMCX3, ARMCX6, ARRB1, ATG16L1, ATG5,
BAG3, BICD1, BICD2, BICDL1, BICDL2, BLOC1S1, BLOC1S2, BLOC1S3, BLOC1S4, BLOC1S5, BLOC1S6, BORCS5, BORCS6, BORCS7, BORCS8, CAMSAP3, CCDC186, CCDC88A, CCDC88B, CCDC88C, CDC42, CDR2L, CEP131, CILK1, CLIP3,
CLN3, COPG1, DAW1, DCTN2, DLG2, DST, DTNBP1, DYNC1H1, DYNC1I1, DYNC1I2, DYNC2H1, DYNC2I1, DYNC2I2, DYNC2LI1, DYNLL1, DYNLL2, DYNLRB1, DYNLRB2, DYNLT1, DYNLT2B, DYNLT3, F8A1, F8A2, F8A3, FEZ1,
FHIP1A, FHIP1B, FHIP2A, FLOT2, FNBP1L, FUZ, FYCO1, GPR45, GRK2, HAP1, HDAC6, HIF1A, HNRNPU, HOOK1, HOOK2, HOOK3, HSBP1, HSPB1, HTT, IFT122, IFT140, IFT172, IFT20, IFT22, IFT25,
IFT27, IFT38, IFT43, IFT46, IFT52, IFT54, IFT56, IFT57, IFT70A, IFT70B, IFT74, IFT80, IFT81, IFT88, INTU, KIF12, KIF13A, KIF13B, KIF14, KIF15, KIF16B, KIF17, KIF18A, KIF18B, KIF19,
KIF1A, KIF1B, KIF1C, KIF20A, KIF20B, KIF21A, KIF21B, KIF22, KIF23, KIF25, KIF27, KIF28P, KIF2A, KIF2B, KIF2C, KIF3A, KIF3B, KIF3C, KIF4A, KIF5A, KIF5B, KIF5C, KIF6, KIF7, KIF9,
KIFAP3, KIFBP, KIFC1, KIFC2, KXD1, LAMP1, LCA5, LCA5L, LRPPRC, MAK, MAP1A, MAP1S, MAP2, MAP2K1, MAP6, MAP6D1, MAPK8IP3, MAPT, MECP2, MGARP, MREG, MYO10, MYO19, MYO5A, NDE1,
NDEL1, NEFH, NEFL, NETO1, OPA1, PAFAH1B1, PCM1, PEX14, PPFIA2, PRICKLE1, PURA, RAB17, RAB1A, RAB21, RAB27B, RAB6A, RABGEF1, RABL2B, RHOT1, RHOT2, RPGR, RUFY3, RUFY4, SFPQ, SNAPIN,
SOD1, SPAG17, SPAST, SPG11, SSX2IP, STAU1, STAU2, STK11, SUN1, SUN2, SYBU, SYNE2, SYT4, TANC2, TERF2, TMEM108, TMEM201, TMEM230, TRAK1, TRAK2, TRIM46, TRIM58, TTC21A, TTC21B, TUB,
TUBA1A, TUBA1B, TUBA1C, TUBB, TULP3, UBB, UXT, VAMP7, WASF1, WASL, WDPCP, WDR19, WDR35

Gene set: GOBP_CYTOSKELETON_DEPENDENT_INTRACELLULAR_TRANSPORT
cytoskeleton-dependent intracellular transport
Exact source: GO:0030705
